# regulation of cell migration (GO:0030334)

Organism: Caenorhabditis elegans
Source: WormEnrichr library GO Biological Process AutoRIF Predicted zscore
Set type: genes predicted for the term from their co-expression with genes already linked to it

Genes (200):
ldb-1, igcm-4, skr-21, mbk-2, sor-1, rig-1, cdh-3, miz-1, F48F7.6, puf-9, syg-2, mab-20, alg-1, unc-84, Y64G10A.7, eri-12, arrd-4, epg-7, C16H3.3, zfp-1, ceh-58, daf-19, mig-15, dgn-1, somi-1,
zag-1, cdh-9, grdn-1, fkb-7, rsf-1, gogo-1, F53B3.5, kal-1, epn-1, dsh-1, cwn-2, dex-1, unc-70, pmk-3, ncam-1, mec-8, F59C12.3, F46H5.4, F20C5.6, ddr-2, fbxc-51, lit-1, dip-2, tbx-2, C05D9.7,
F57G12.1, syd-9, vav-1, gei-4, lsy-2, C17G1.5, spig-12, F52G3.1, afd-1, K01A2.3, hlb-1, inx-2, let-526, egl-30, inx-3, F26E4.7, ptrn-1, baz-2, F11D5.1, W03G11.4, spc-1, chd-7, nhr-49, twf-2, cbp-1,
pkn-1, EEED8.15, snf-1, mps-2, pxd-1, unc-73, F58H1.5, ttyh-1, lrch-1, F47G4.4, myrf-2, M01B2.10, snx-27, Y71A12B.18, C05E11.3, dyf-7, cam-1, F14B4.1, hmr-1, pix-1, hpk-1, ZK512.1, pbrm-1, madd-2, F57A8.1,
dpy-27, rabr-1, unc-115, nra-3, ptrg-1, vab-3, magi-1, hlh-14, lin-59, gap-2, K04B12.2, cst-1, chd-3, rgl-1, F33G12.6, bet-2, mig-10, prkl-1, ced-11, igcm-3, dep-1, magu-2, dlg-1, tsp-17, lgl-1,
ebax-1, fbxc-40, tlp-1, wts-1, ceh-6, hmg-1.2, cfz-2, mig-13, toca-1, K09F5.6, F38B6.6, chts-1, sup-37, pha-4, F10G8.8, ifa-3, sdn-1, T09B4.5, T26C12.3, cutl-28, jmjd-3.1, crb-1, unc-62, nhr-46, ptp-1,
unc-5, ZK287.1, dpy-21, sto-1, set-20, sax-3, nhr-25, ZK484.3, lin-17, gldi-4, faxc-1, bath-38, egl-27, W04A8.4, M03D4.4, ain-1, ncx-3, plx-2, coh-1, eya-1, ina-1, elt-6, agr-1, tol-1, C08F1.11,
fbxb-101, cnt-2, epc-1, pqn-53, din-1, fmi-1, scpl-3, hmp-1, F33E2.5, ptp-3, ceh-20, mig-38, Y119C1B.10, cls-3, selt-1.1, atf-6, hbl-1, C06A6.2, F35D2.3, flcn-1, syd-2, nlr-1, set-19, ten-1, C06B8.7
